Organism: Homo sapiens
Source: Orphanet rare diseases and associated genes

Associated genes (1):
- AQP5 (aquaporin 5): disease-causing germline mutation(s) (gain of function), PMID:23830519

Disease: Diffuse palmoplantar keratoderma, Bothnian type
A rare isolated diffuse palmoplantar keratoderma characterized by diffuse, homogeneous, mild to thick, brown-to-yellowish palmoplantar hyperkeratosis (sometimes spreading over the dorsal aspect of fingers). Skin biopsy shows non-epidermolytic changes. There are no changes in hair, teeth or nails, and no syndromic involvement of other organs.
Identifier: ORPHA:2337
Parent terms: is a Autosomal dominant isolated diffuse palmoplantar keratoderma
